Set: cos1
Species: Homo sapiens
Database: Harmonizome dataset GeneRIF Biological Term Annotations
Set type: biological term
Association: gene-biological term associations from literature-supported statements describing functions of genes
Measurement: association by literature curation

Genes (8):
CACNA1C CD36 CYP21A2 GLB1 MAT1A MAT2B TRO VDR
